# GB1 CENTRAL NERVOUS SYSTEM TenPx34

Organism: Homo sapiens
Source: Enrichr library CCLE Proteomics 2020
Set type: proteins with high abundance in a cell line or tissue by mass spectrometry
Resource: https://portals.broadinstitute.org/ccle

Genes (396):
AASS, ABCB11, ABCB4, ABCB7, ABCC1, ACSS1, ADARB1, ADCY7, AGO4, AGPS, AHCYL1, AHCYL2, AIFM1, AKAP6, ALCAM, ALG12, ALK, ALPG, AMOT, ANGPTL2, ANKRD13C, ANTKMT, APOBEC3F, APOBEC3G, APOD,
ARHGAP24, ARHGEF4, ARL8B, ASXL2, ASXL3, ATP5MG, ATP7A, ATPAF1, AUTS2, BAP1, BAZ2A, BCLAF3, BCOR, BICD1, BRSK1, C2orf42, C2orf69, CACHD1, CCDC150, CCDC18, CCDC71, CCPG1, CD83, CDC42BPA, CDC42EP1,
CDC42EP4, CDH10, CDK13, CDNF, CEND1, CENPB, CEP350, CERS4, CISD1, CNN3, CNP, CNTN1, COL11A1, COL14A1, COL21A1, COL5A2, COL6A6, COL7A1, COMMD1, CORO1C, COX11, COX6C, CPT2, CPVL, CREB5,
CREBZF, CSF1, CSRP2, CTDSPL2, CTTNBP2, CYCS, CYTIP, DDX1, DDX12P, DEPTOR, DGCR8, DHRS9, DKK1, DLG5, DNAJA3, DNAJC3, DPF1, DTD1, DTWD1, DTWD2, DYNC1I1, EFNB2, EHBP1, EIF3G, ELAPOR2,
ELAVL1, EMC2, EMC9, EMD, EML1, ENTPD1, EPB41L1, EPHA3, ERCC1, ERH, ERVMER34-1, EXOG, FAM120C, FAM194C, FAM234A, FBN1, FHOD3, FKBP15, FMR1, FRMD5, FUNDC2, FXR2, GAP43, GHDC, GIT2,
GLIPR2, GNAS, GNB1, GNB2, GORAB, GOT2, GPC4, GPC6, GPD2, GPM6B, H2AZ2, HABP4, HAPLN1, HAPSTR1, HCFC2, HCK, HEMK1, HERPUD1, HHIP, HNRNPR, HP1BP3, HSPA13, HSPA5, IDH3G, IFI27L2,
ILDR2, ILF3, INHBE, ITGA11, ITGB1BP1, ITPKB, JAG2, JPH2, KAT14, KCTD1, KCTD9, KIAA1614, KLHL4, KRCC1, LAMP2, LARP1B, LARP6, LAYN, LIMCH1, LIMS1, LMO3, LRIG1, LRRC41, LRRC53, LRRC8B,
LRRC8D, LRRFIP2, LSAMP, LUC7L, LY75, MAGEA12, MAGEA2, MAGEA6, MAGED4, MAGI3, MAGOHB, MAMDC2, MANF, MAVS, MED7, METAP2, MFAP5, MIA2, MICA, MID2, MINPP1, MOB3C, MPP2, MRAS, MRPL11,
MRPS18C, MT-CYB, MTARC2, MTFP1, MTNAP1, MYH3, MYH7B, MYL12A, NAA38, NACA4P, NCAM1, NCOA5, NDUFB5, NEBL, NEMP1, NES, NF2, NGFR, NIBAN1, NID1, NIPAL3, NLGN1, NLGN4X, NOP10, NPAS2,
NPR2, NR1D1, NR1H2, NRCAM, NRM, NTHL1, NTM, NTRK3, NUDT8, OGT, OLFML2A, OSBPL9, PALMD, PAPPA, PCDHB11, PCDHGA11, PCGF1, PCGF2, PCTP, PDE1C, PDGFD, PDZRN3, PGR, PHF6, PHLPP1,
PHOSPHO1, PIP4K2C, PIP5K1C, PIPOX, PLCB1, PLCD1, PLEKHG1, PLEKHS1, PLSCR1, POLDIP3, POLR2K, POU3F2, POU3F3, PPIB, PPP1CB, PRICKLE2, PRKACB, PRKACG, PRKAR1B, PROCR, PRPS2, PRSS23, PTPRG, PURB, QKI,
RAB39B, RALA, RALY, RAN, RAP1A, RBM15, RBMXL1, RBMXL2, RBMXL3, RBP1, RDX, REEP5, REEP6, RETREG3, RGS12, RHOC, RHOJ, RIPOR2, RLF, ROBO1, RP9, RPRD1A, RTCB, RTL6, RTTN,
RYBP, S100A3, SAMM50, SAP18, SARS1, SBSPON, SCAF4, SCUBE3, SEPTIN10, SEPTIN11, SEPTIN7, SETD1B, SGCB, SGCD, SH3PXD2B, SHMT2, SHOC2, SLC16A1, SLC1A4, SLC25A35, SLC25A6, SLC27A3, SLC2A1, SLC2A12, SLC2A8,
SLC35E2B, SLC44A3, SLC4A7, SLC5A3, SLC6A8, SMARCD3, SMDT1, SNRPB, SNRPB2, SNTB1, SNX30, SORBS1, SORBS2, SOX12, SOX3, SP2, SPAG17, SPTLC3, STAMBP, STARD3NL, STAT2, STIM1, STN1, STON1, SUZ12,
SYNE1, TCF7L2, TFAP2C, TGFBI, THAP11, THY1, TIA1, TMCC1, TMEM268, TMEM41B, TMOD1, TNC, TNFAIP2, TNKS, TRA2B, TRIB3, TRIM2, TRIM27, TRIM4, TSHZ3, TSLIG3B, TTYH3, UPRT, VAT1L, VCAM1,
VPS29, VTI1A, VWA5B2, WARS1, WDFY3, WDR45, WDR45B, WNT5B, YBEY, YTHDF1, ZBP1, ZC3HAV1, ZFAND5, ZFP37, ZFTRAF1, ZNF143, ZNF174, ZNF436, ZNF462, ZNF688, ZRANB3
